Relations of Homo sapiens CTXN3 in curated interaction databases, through Pathway Commons

CTXN3 interacts with ADGRG3 (IntAct/BioGRID) [PMID 32296183]; AQP6 (IntAct/BioGRID) [PMID 32296183]; AQP9 (IntAct/BioGRID) [PMID 32296183]; ATP1B3 (IntAct/BioGRID) [PMID 32296183]; BIK (IntAct/BioGRID) [PMID 32296183]; BTN2A1 (IntAct/BioGRID) [PMID 32296183]; CD300E (IntAct/BioGRID) [PMID 32296183]; CD53 (IntAct/BioGRID) [PMID 32296183]; CD79A (IntAct/BioGRID) [PMID 32296183]; CERS4 (IntAct/BioGRID) [PMID 32296183]; CLDN14 (IntAct/BioGRID) [PMID 32296183]; CLEC17A (IntAct/BioGRID) [PMID 32296183]; CLEC7A (IntAct/BioGRID) [PMID 32296183]; CLRN1 (IntAct/BioGRID) [PMID 32296183]; COQ9 (IntAct/BioGRID) [PMID 32296183]; CPLX4 (IntAct/BioGRID) [PMID 32296183]; CREB3L1 (IntAct/BioGRID) [PMID 32296183]; CTLA4 (IntAct/BioGRID) [PMID 32296183]; EDA (IntAct/BioGRID) [PMID 32296183]; ERGIC3 (IntAct/BioGRID) [PMID 32296183]; FAM209A (IntAct/BioGRID) [PMID 32296183]; FFAR3 (IntAct/BioGRID) [PMID 32296183]; FUT7 (IntAct/BioGRID) [PMID 32296183]; GJA8 (IntAct/BioGRID) [PMID 32296183]; GJB1 (IntAct/BioGRID) [PMID 32296183].
CTXN3 interacts with GJB5 (IntAct/BioGRID) [PMID 32296183]; GPR152 (IntAct/BioGRID) [PMID 32296183]; GPR42 (IntAct/BioGRID) [PMID 32296183]; GPR61 (IntAct/BioGRID) [PMID 32296183]; IFNLR1 (IntAct/BioGRID) [PMID 32296183]; KASH5 (IntAct/BioGRID) [PMID 32296183]; KIR2DS2 (BioGRID) [PMID 32296183]; KIR3DL3 (IntAct/BioGRID) [PMID 32296183]; KLRC1 (IntAct/BioGRID) [PMID 32296183]; LAPTM4B (IntAct/BioGRID) [PMID 32296183]; LDLRAD1 (IntAct/BioGRID) [PMID 32296183]; LHFPL5 (IntAct/BioGRID) [PMID 32296183]; LSMEM2 (IntAct/BioGRID) [PMID 32296183]; MFF (IntAct/BioGRID) [PMID 32296183]; MGST2 (IntAct/BioGRID) [PMID 32296183]; MTIF3 (IntAct/BioGRID) [PMID 32296183]; NCAPH2 (IntAct/BioGRID) [PMID 32296183]; OPRD1 (IntAct/BioGRID) [PMID 32296183]; OPRM1 (IntAct/BioGRID) [PMID 32296183]; PACC1 (IntAct/BioGRID) [PMID 32296183]; PLPP5 (IntAct/BioGRID) [PMID 32296183]; PVR (IntAct/BioGRID) [PMID 32296183]; SCN3B (IntAct/BioGRID) [PMID 32296183]; SLC10A2 (IntAct/BioGRID) [PMID 32296183]; SPACA1 (IntAct/BioGRID) [PMID 32296183].
CTXN3 interacts with STOM (IntAct/BioGRID) [PMID 32296183]; TLCD4 (IntAct/BioGRID) [PMID 32296183]; TM4SF19 (IntAct/BioGRID) [PMID 32296183]; TMEM106C (IntAct/BioGRID) [PMID 32296183]; TMEM167B (IntAct/BioGRID) [PMID 32296183]; TMEM179B (IntAct/BioGRID) [PMID 32296183]; TMEM31 (BioGRID) [PMID 32296183]; TMPRSS2 (IntAct/BioGRID) [PMID 32296183]; TMX2 (IntAct/BioGRID) [PMID 32296183]; TSPAN12 (IntAct/BioGRID) [PMID 32296183].